microRNA: mmu-miR-3473a
Species: Mus musculus
Database: DIANA-TarBase v9

Targets supported by HITS-CLIP (9):
Ttc39b Sdc1 Tlk2 Cradd Dennd4b Rbl1 Creb1 Ncapd2 Susd6
